Organism: Homo sapiens
Source: miEAA, miRTarBase mature

microRNAs (2):
hsa-miR-192-5p, hsa-miR-215-5p

microRNA set: RAP1GAP
